# Kyasanur Forest disease virus NS5

Organism: Homo sapiens
Source: Enrichr library Virus-Host PPI P-HIPSTer 2020
Set type: human proteins that interact, or are predicted to interact, with a virus or viral protein
Resource: http://phipster.org/

Genes (18):
APP, BRCA1, COQ7, CTNNB1, EP300, GRB2, HSPA5, HSPA8, RB1, RCOR1, SPTAN1, STAT1, TP53, YWHAB, YWHAE, YWHAG, YWHAQ, YWHAZ
